# abnormal thermosensation

Organism: Mus musculus
Source: Mouse Genome Informatics, Mammalian Phenotype annotations of single-gene genotypes

defect in the ability to sense or display a preference for a given temperature

Genes whose perturbation gives this phenotype (9):
- Btbd9 (BTB domain containing 9): Btbd9<Gt(RRE078)Byg>/Btbd9<Gt(RRE078)Byg> PMID:22678064; Btbd9<Gt(RRE078)Byg>/Btbd9<+> PMID:22678064
- Gsx1 (GS homeobox 1): Gsx1<tm1Ssp>/Gsx1<tm1Ssp> PMID:8631293
- Ntrk1 (neurotrophic tyrosine kinase, receptor, type 1): Ntrk1<tm2.1Tes>/Ntrk1<tm2.1Tes> PMID:24623787; Ntrk1<tm1.1Azmo>/Ntrk1<tm1.1Azmo> PMID:24516396
- Snx11 (sorting nexin 11): Snx11<tm1Zhil>/Snx11<tm1Zhil> PMID:31730264
- Tacr1 (tachykinin receptor 1): Tacr1<tm1Sph>/Tacr1<tm1Sph> PMID:15964684
- Trpa1 (transient receptor potential cation channel, subfamily A, member 1): Trpa1<tm1Kykw>/Trpa1<tm1Kykw> PMID:16630838
- Trpm3 (transient receptor potential cation channel, subfamily M, member 3): Trpm3<tm1Lex>/Trpm3<tm1Lex> PMID:21555074
- Trpm8 (transient receptor potential cation channel, subfamily M, member 8): Trpm8<tm1Jul>/Trpm8<tm1Jul> PMID:17538622; Trpm8<tm1Lex>/Trpm8<tm1Lex> PMID:17481392; Trpm8<tm1Apat>/Trpm8<tm1Apat> PMID:17481391
- Trpv3 (transient receptor potential cation channel, subfamily V, member 3): Trpv3<tm1Apat>/Trpv3<tm1Apat> PMID:15746429

Identifier: MP:0003663
Synonyms: abnormal thermal preference; impaired thermosensation
Parent terms: is a abnormal sensory capabilities/reflexes/nociception
